ZNF350 (zinc finger protein 350)
Homo sapiens, ChEA3 tissue library, circulatory

Content: genes co-expressed with the factor in samples of this tissue

Co-expressed genes (300):
ZNF181, GTF2B, SDAD1P1, ZNF226, NBPF12, CCDC174, HELQ, NT5C3A, CCDC191, PCF11, INTS6L, NBPF9, RP11-449H3.3, CCDC59, WASHC2EP, ZNF10, CD58, YTHDC1, MIER1, COXFA4L3, RSRC2, NBPF19, TMEM232, RP11-283C24.2, CCL5,
ODR4, XPA, RPL6P27, CDKL3, DIRAS2, CD48, CXCR6, PBX4, CD2, PTPN22, RP11-435P24.2, CLEC2D, MBIP, ARL4C, TP53BP2, RPL34P6, GZMB, H3-3B, CDKN2AIP, EREG, GPR183, CD96, APOBEC3G, FOSB, CD247,
RP11-208P4.1, ICOS, RBM34, GPR132, FBXO34, AL645728.1, B2M, RP11-325O24.5, TRMT5, HLA-DQB1, NKG7, RPL3P4, RP11-75L1.2, BATF, CST7, LCA5L, PHOSPHO2, RP11-486A14.1, MS4A6A, HCST, RP11-55K22.2, CD52, ZNF157, ZNF569, EVI2A,
CD8A, CD6, ATP5MKP1, RP11-389O22.4, P2RY10, FBXW10, PILRA, COX17P1, NAA35, AL691477.1, SNRPFP1, CCL4L2, RPL12P47, STAT4, ZNF17, CCNL1, RP11-159F24.2, CALM1P2, LCK, SELENOK, CP, JAML, CEP83, AC093826.1, CCNT2,
RUNX3, NCF1C, TUBD1, AC007383.6, CWC25, CTD-2027G2.1, RP11-434J24.2, GZMH, PPIL4, FGD3, TPRG1, AC090602.2, CIRSR, AL353662.1, CTB-63M22.1, SLC41A2, AC092933.4, CCDC62, RASSF5, RPS7P6, RP11-553E24.1, BIK, SEC62, ZSCAN10, PTPN2,
ELOCP29, GTPBP8, RP11-325E5.4, RPS27, CTD-3193K9.1, SRSF5, BCAS2, AC145141.1, VSNL1, EMC4, UGT2B4, IL1RN, ICAM4, FAM133CP, RGS2, SLAMF1, IL10, RP11-345J4.6, RP11-115A15.2, PA2G4P4, RPS15AP17, AC079922.2, SPATA31A7, CREM, WNT10A,
MGC2752, BCL11B, IHO1, ASIC4, CTB-2L9.1, TESK2, RP11-397E7.2, RP11-67P15.1, RP11-34P1.2, HLA-DPB1, RP11-126M14.1, ELF5, RPL7P60, SMAP1, ASZ1, RPL23AP72, AC098614.1, FAM178B, CALM1P1, AC002075.4, SEC14L4, ATG14, AC093106.6, KRT8P30, AC073610.5,
SH2D2A, AP000687.1, AK7, SPATA13, FASLG, HLA-DRA, OR4A14P, RP11-6C10.1, COX7A2P2, AL356053.1, RP11-175B9.3, TRBC1, AC093142.2, GJB2, RPL23AP89, RP11-543P15.1, MTND3P25, RP3-370M22.8, SPAG16, CCL4, NBPF17P, RPL11P5, PAIP2, AL049794.1, CDH18,
LIPC, NBPF2P, ELOCP2, IL23A, RP11-332E4.1, RP5-1056L3.3, ARHGAP9, CEP162, FTH1P10, RP11-360D2.2, TPSB2, ATG3, RP11-346C16.4, TRAT1, RPS27P25, RP11-269C4.1, BARX2, GGNBP2, GZMA, AC133965.1, SLIRP, RP11-1042B17.1, PLA2G2C, MIOX, IGHVII-23-1,
EXD1, RPS23P8, ITGB2, RP11-402L1.12, TMEM18, SUN3, RP5-1052M9.1, TASL, RP11-445N18.3, AP001052.1, RP3-423B22.5, ST20, AC079741.2, USP16, CCR5, WFDC8, PIK3R6, ZNG1B, CD3D, ARID4B, RPL34P1, RPS27P14, RPL17P2, RP11-318C24.1, FCGR1BP,
SLU7, RPL36AL, RPL23AP69, TTLL10, STMND1, NAPSB, RP11-157G21.2, FTLP14, CT55, CYLD, BIRC3, RP11-377K22.2, HDC, CTC-340A15.1, RPL23AP73, RP11-1079K10.1, CFAP210, XCL1, RP11-20O24.1, FCGR1A, FDX1, DBIP1, RP1-232L24.1, CPVL, AIF1,
CTD-2623N2.3, GADD45G, AL049758.2, ZEB2P1, CTD-2218G20.1, GZMK, AC006978.6, RPS20P1, SAP18P2, RPL32P28, RPS20P21, GPBP1, FANCD2OS, ZNF658, RABGEF1, NDUFA12, RPL37P25, CH17-8C20.5, NDUFA6, CTD-3092A11.1, AC079354.6, RPL21P43, RPS20P10, RBM48, RPS15AP16
